carnitine palmitoyl transferase II deficiency, severe infantile form
Homo sapiens, GenCC gene-disease validity submissions

Identifier: MONDO:0010914

Genes (1):
- CPT2 (carnitine palmitoyltransferase 2): supportive (autosomal recessive, Orphanet)
